GO term: guanine deglycation
Species: Escherichia coli K-12
Database: Gene Ontology annotations
Description: The removal of a sugar or dicarbonyl from a glycated guanine.
Identifier: GO:0106044
Parent terms: is a DNA repair
Aspect: biological process
Evidence codes: IBA biological aspect of ancestor; IDA direct assay

Genes annotated directly (2):
- hchA (protein/nucleic acid deglycase 1): acts upstream of or within, IDA PMID:28596309
- yhbO (protein/nucleic acid deglycase 2): acts upstream of or within, IDA PMID:28596309 | involved in, IBA
